Human rhinovirus B72 1B
Homo sapiens, Enrichr library Virus-Host PPI P-HIPSTer 2020

Set type: human proteins that interact, or are predicted to interact, with a virus or viral protein
Resource: http://phipster.org/

Genes (31):
APP BAG3 C4BPA CD101 CD46 CD55 CD8A CSMD1 CSMD3 CSNK2A1 ELAVL1 ESR1 FN1 GRB2 ICAM1 IGSF3 LAMA2 NPM1 SELP SFN SRC STAT1 STAT3 SVEP1 TIMD4
YWHAB YWHAE YWHAG YWHAH YWHAQ YWHAZ
